Gene set: WP_MELANOMA
Species: Homo sapiens
Database: MSigDB 2026.2.Hs, WikiPathways
Description: Melanoma
Exact source: WP4685

Members (70):
- AKT1 (AKT serine/threonine kinase 1)
- AKT2 (AKT serine/threonine kinase 2)
- AKT3 (AKT serine/threonine kinase 3)
- ARAF (A-Raf proto-oncogene, serine/threonine kinase)
- BAD (BCL2 associated agonist of cell death)
- BAK1 (BCL2 antagonist/killer 1)
- BAX (BCL2 associated X, apoptosis regulator)
- BRAF (B-Raf proto-oncogene, serine/threonine kinase)
- CALM1 (calmodulin 1)
- CALM2 (calmodulin 2)
- CALM3 (calmodulin 3)
- CALML3 (calmodulin like 3)
- CALML4 (calmodulin like 4)
- CALML5 (calmodulin like 5)
- CALML6 (calmodulin like 6)
- CCND1 (cyclin D1)
- CDH1 (cadherin 1)
- CDK4 (cyclin dependent kinase 4)
- CDK6 (cyclin dependent kinase 6)
- CDKN1A (cyclin dependent kinase inhibitor 1A)
- CDKN2A (cyclin dependent kinase inhibitor 2A)
- CTTN (cortactin)
- DDB2 (damage specific DNA binding protein 2)
- E2F1 (E2F transcription factor 1)
- E2F2 (E2F transcription factor 2)
- E2F3 (E2F transcription factor 3)
- ERBB4 (erb-b2 receptor tyrosine kinase 4)
- EXOC7 (exocyst complex component 7)
- GADD45A (growth arrest and DNA damage inducible alpha)
- GADD45B (growth arrest and DNA damage inducible beta)
- GADD45G (growth arrest and DNA damage inducible gamma)
- GRB2 (growth factor receptor bound protein 2)
- GRIN2A (glutamate ionotropic receptor NMDA type subunit 2A)
- GRM3 (glutamate metabotropic receptor 3)
- HRAS (HRas proto-oncogene, GTPase)
- KDR (kinase insert domain receptor)
- KIT (KIT proto-oncogene, receptor tyrosine kinase)
- KRAS (KRas proto-oncogene, GTPase)
- MAP2K1 (mitogen-activated protein kinase kinase 1)
- MAP2K2 (mitogen-activated protein kinase kinase 2)
- MAPK1 (mitogen-activated protein kinase 1)
- MAPK3 (mitogen-activated protein kinase 3)
- MDM2 (MDM2 proto-oncogene)
- MITF (melanocyte inducing transcription factor)
- NF1 (neurofibromin 1)
- NRAS (NRAS proto-oncogene, GTPase)
- PAK1 (p21 (RAC1) activated kinase 1)
- PDE5A (phosphodiesterase 5A)
- PIK3CA (phosphatidylinositol-4,5-bisphosphate 3-kinase catalytic subunit alpha)
- PIK3CB (phosphatidylinositol-4,5-bisphosphate 3-kinase catalytic subunit beta)
- PIK3CD (phosphatidylinositol-4,5-bisphosphate 3-kinase catalytic subunit delta)
- PIK3R1 (phosphoinositide-3-kinase regulatory subunit 1)
- PIK3R2 (phosphoinositide-3-kinase regulatory subunit 2)
- PIK3R3 (phosphoinositide-3-kinase regulatory subunit 3)
- POLK (DNA polymerase kappa)
- PREX2 (phosphatidylinositol-3,4,5-trisphosphate dependent Rac exchange factor 2)
- PTEN (phosphatase and tensin homolog)
- PTPN11 (protein tyrosine phosphatase non-receptor type 11)
- RAC1 (Rac family small GTPase 1)
- RAF1 (Raf-1 proto-oncogene, serine/threonine kinase)
- RB1 (RB transcriptional corepressor 1)
- RHOA (ras homolog family member A)
- RHOB (ras homolog family member B)
- RHOC (ras homolog family member C)
- SHC2 (SHC adaptor protein 2)
- SOS1 (SOS Ras/Rac guanine nucleotide exchange factor 1)
- SOS2 (SOS Ras/Rho guanine nucleotide exchange factor 2)
- TP53 (tumor protein p53)
- VCL (vinculin)
- WHR1 (winged helix repair factor 1)
